Organism: Mus musculus
Source: miEAA, miRPathDB GO Biological process mature

microRNAs (11):
mmu-miR-100-3p, mmu-miR-133b-3p, mmu-miR-186-5p, mmu-miR-1932, mmu-miR-1936, mmu-miR-3080-3p, mmu-miR-369-5p, mmu-miR-450a-5p, mmu-miR-501-5p, mmu-miR-7085-3p, mmu-miR-713

microRNA set: regulation of metabolic process
